Organism: Homo sapiens
Source: Alliance of Genome Resources disease annotations
Evidence codes: IEA electronic annotation

Associated genes (2):
- THG1L (tRNA-histidine guanylyltransferase 1 like): implicated via orthology, IEA based on THG1 (Sce)
- UFM1 (ubiquitin fold modifier 1): implicated via orthology, IEA based on Ufm1 (Dme)

Further genes annotated to more specific terms (79):
UBA5, VPS41, GRID2, VWA3B, ANKFY1, TP73, TUBB, ATG7, SCYL1, XRCC1, HDAC4, ATCAY, CWF19L1, TPP1, PNKP, AGTR1, TUBB4B, GRM1, GDAP2, PRDX3, COQ8B, IL2, HSPA2, SNX13, SPTBN2,
ATR, TTPA, IL6, TUBB6, COA7, TWNK, APTX, PIK3R5, FXN, TUBB4A, RUBCN, BAX, ATM, SIL1, TUBB2A, TP53, PCNA, ATP8A2, SKOR2, PITRM1, ANO10, PMPCA, VLDLR, TDP1, SYT14,
HSPA8, IFNG, BAK1, COQ8A, WWOX, TUBB8B, WDR81, CA8, SNX14, TUBB2B, VPS13D, MRE11, TP63, SYNE1, SETX, BIK, TUBB8, STUB1, SACS, VPS13C, RNU12, TUBB3, MT-ND1, ATG5, TDP2,
SNX25, SLC9A1, TUBB1, VPS13A

Disease: autosomal recessive cerebellar ataxia
A cerebellar ataxia that has material basis in autosomal recessive inheritance.
Identifier: DOID:0050950
Parent terms: is a autosomal recessive disease; is a cerebellar ataxia
Child terms with annotated genes: early-onset ataxia with oculomotor apraxia and hypoalbuminemia (1); Charlevoix-Saguenay spastic ataxia (2); cerebellar ataxia, impaired intellectual development, and dysequilibrium syndrome (14); autosomal recessive spinocerebellar ataxia 10 (1); ataxia-oculomotor apraxia 3 (1); Cayman type cerebellar ataxia (1); primary coenzyme Q10 deficiency 4 (2); autosomal recessive spinocerebellar ataxia 28 (1); autosomal recessive spinocerebellar ataxia 29 (1); autosomal recessive spinocerebellar ataxia 30 (1); autosomal recessive spinocerebellar ataxia 31 (1); autosomal recessive spinocerebellar ataxia 32 (1); autosomal recessive spinocerebellar ataxia 33 (1); autosomal recessive spinocerebellar ataxia 34 (1); Valence-Farazi cerebellar ataxia syndrome (1); autosomal recessive spinocerebellar ataxia 16 (1); autosomal recessive spinocerebellar ataxia 18 (1); autosomal recessive spinocerebellar ataxia 15 (1); autosomal recessive spinocerebellar ataxia 14 (1); autosomal recessive spinocerebellar ataxia 7 (1); autosomal recessive spinocerebellar ataxia 12 (1); autosomal recessive spinocerebellar ataxia 2 (1); autosomal recessive spinocerebellar ataxia 13 (1); autosomal recessive spinocerebellar ataxia 11 (1); autosomal recessive spinocerebellar ataxia 17 (1); autosomal recessive spinocerebellar ataxia 19 (1); autosomal recessive spinocerebellar ataxia 20 (3); mitochondrial DNA depletion syndrome 7 (1); Marinesco-Sjogren syndrome (1); autosomal recessive spinocerebellar ataxia 25 (1); autosomal recessive spinocerebellar ataxia 26 (1); ataxia-oculomotor apraxia 4 (1); familial isolated deficiency of vitamin E (1); autosomal recessive spinocerebellar ataxia 21 (1); autosomal recessive spinocerebellar ataxia 4 (3); autosomal recessive spinocerebellar ataxia 23 (1); autosomal recessive spinocerebellar ataxia 22 (1); autosomal recessive spinocerebellar ataxia 24 (1); autosomal recessive spinocerebellar ataxia 27 (1); autosomal recessive spinocerebellar ataxia 8 (1); ataxia telangiectasia (18); Friedreich ataxia (3); Autosomal Recessive Spinocerebellar Ataxia with Axonal Neuropathy (3)
